Set: 17850661-TableS4
Species: Homo sapiens
Database: Harmonizome dataset GeneSigDB Published Gene Signatures
Study: PMID:17850661
Link: http://genesigdb.org/genesigdb/signaturedetail.jsp?signatureId=17850661-TableS4
Set type: PubMedID
Association: gene-PubMedID associations by PubMedID of publication reporting gene signature
Measurement: association by data aggregation

Genes (77):
ACADM, ACTG2, ADCY1, ALDH1A1, ASAH1, ATP2A3, BCL6, C4B, CBFA2T3, CD302, CD44, CDC42EP3, CHPT1, CLDN3, CLSTN2, COL14A1, CRAT, CTSD, CXCL14, CXCL2, DHCR7, DST, EGR3, ENTREP1, EPHB3,
FCGBP, GATM, GGT1, GGTLC1, GINS2, GPRC5A, GRB14, GSTM1, GSTM3, H2AC25, ISG20, KCNK1, KCNMA1, KIF13B, LAD1, LITAF, LRIG1, MAOB, MAPT, MATN2, MSMB, MYH11, NAT1, NLRP2, OASL,
OSBPL8, PBX3, PCSK1N, PDCD4, PGR, PIP, PLSCR4, PSD3, PTPRT, RTN1, SCGB1D2, SCGB2A2, SCUBE2, SEPTIN10, SERPINA1, SERPINA6, SPART, STEAP1, SYT1, TDO2, TGFBR3, TMEM47, TPSAB1, TREM2, TRPS1,
TSPAN8, ZBTB18
